Organism: Mus musculus
Source: Enrichr library MGI Mammalian Phenotype 2017
Set type: genes associated with a phenotype

Genes (17):
Ar, Bfsp2, Col12a1, Coro7, Cryba1, Csrp3, Gpsm2, Ighmbp2, Limk1, Map1a, Nckipsd, Pkp2, Pla2g6, Pou1f1, Rab18, Rock2, Shc1

Gene list: MP:0020378 abnormal cell cytoskeleton morphology
